cyclic-guanylate-specific phosphodiesterase activity
Pseudomonas aeruginosa PAO1, Gene Ontology annotations

Catalysis of the reaction: cyclic di-3',5'-guanylate + H2O = 5'-phosphoguanylyl(3'->5')guanosine + H+.

Identifier: GO:0071111
Parent terms: is a phosphoric diester hydrolase activity
Aspect: molecular function
Evidence codes: EXP inferred from experiment; IBA biological aspect of ancestor; IDA direct assay; IEA electronic annotation; IMP mutant phenotype

Genes annotated directly (17):
- PA5017 (hypothetical protein): enables, IDA PMID:22493016; IEA; IBA
- PA4108 (cyclic di-GMP phosphodiesterase): enables, IDA PMID:19170727
- mucR (signaling protein): enables, IDA PMID:23729646; IEA; IBA
- PA2133 (hypothetical protein): enables, IDA PMID:16477007; IBA
- PA5295 (hypothetical protein): enables, IEA; IBA
- PA2567 (hypothetical protein): enables, EXP PMID:19376848; IEA; IBA
- PA4781 (cyclic di-GMP phosphodiesterase): enables, IDA PMID:19170727
- PA0285 (hypothetical protein): enables, IEA
- arr (aminoglycoside response regulator): enables, IEA; IBA
- PA2200 (hypothetical protein): enables, IDA PMID:16477007; IEA; IBA
- PA3825 (hypothetical protein): enables, IDA PMID:16477007; IEA; IBA
- PA0575 (hypothetical protein): enables, IEA
- PA5442 (hypothetical protein): enables, IEA; IBA
- bifA (protein BifA): enables, IMP PMID:17586641; IEA; IBA
- rocR (DNA-binding response regulator RocR): enables, IDA PMID:16477007; EXP PMID:18344366; EXP PMID:19376848; IEA; 1 more
- morA (motility regulator): enables, IEA
- PA3311 (signaling protein): enables, IDA PMID:23729646; IEA; IBA

Genes annotated directly: enables, IBA (5):
fimX, PA0861, PA1433, PA3258, PA4929
